GO term: extrinsic component of phagophore assembly site membrane
Species: Xenopus tropicalis
Database: Gene Ontology annotations
Description: The component of the phagophore assembly site membrane consisting of gene products and protein complexes that are loosely bound to one of its surfaces, but not integrated into the hydrophobic region.
Identifier: GO:0097632
Synonyms: extrinsic to phagophore assembly site membrane
Parent terms: is a extrinsic component of organelle membrane; part of phagophore assembly site membrane
Aspect: cellular component
Evidence codes: IBA biological aspect of ancestor

Genes annotated directly (1):
- atg14 (autophagy related 14): is active in, IBA
